autosomal dominant intellectual developmental disorder 19
Homo sapiens, Alliance of Genome Resources disease annotations

An autosomal dominant intellectual developmental disorder that has material basis in an autosomal dominant mutation of the CTNNB1 gene on chromosome 3p22.1.

Identifier: DOID:0070049
Synonyms: autosomal dominant mental retardation 19; autosomal dominant non-syndromic intellectual disability 19; CTNNB1-RELATED SYNDROMIC INTELLECTUAL DISABILITY; MRD19; NEDSDV; neurodevelopmental disorder with spastic diplegia and visual defects
Parent terms: is a autosomal dominant intellectual developmental disorder
Evidence codes: IAGP association of genotype and phenotype

Associated genes (1):
- CTNNB1 (catenin beta 1): implicated, IAGP
